Organism: Dictyostelium discoideum
Source: Gene Ontology annotations
Aspect: molecular function
Evidence codes: IBA biological aspect of ancestor; IEA electronic annotation

Genes annotated directly (2):
- pemtA: enables, IEA; IBA
- pemtB: enables, IEA; IBA

GO term: phosphatidyl-N-methylethanolamine N-methyltransferase activity
Catalysis of the reaction: S-adenosyl-L-methionine + phosphatidyl-N-methylethanolamine = S-adenosyl-L-homocysteine + phosphatidyl-N-dimethylethanolamine. Also catalyzes the transfer of a further methylgroup, producing phosphatidylcholine.
Identifier: GO:0000773
Synonyms: PLMT
Parent terms: is a N-methyltransferase activity; is a S-adenosylmethionine-dependent methyltransferase activity
